# positive regulation of sister chromatid cohesion (GO:0045876)

Organism: Homo sapiens
Source: miEAA, GO Annotations indirect mature

microRNAs (91):
- hsa-let-7a-5p
- hsa-let-7b-5p
- hsa-miR-103a-3p
- hsa-miR-107
- hsa-miR-1200
- hsa-miR-122-5p
- hsa-miR-1229-3p
- hsa-miR-1253
- hsa-miR-1281
- hsa-miR-1286
- hsa-miR-140-5p
- hsa-miR-143-5p
- hsa-miR-17-5p
- hsa-miR-183-5p
- hsa-miR-191-5p
- hsa-miR-192-5p
- hsa-miR-193b-3p
- hsa-miR-2114-3p
- hsa-miR-215-5p
- hsa-miR-24-3p
- hsa-miR-2682-3p
- hsa-miR-3074-5p
- hsa-miR-3148
- hsa-miR-3173-3p
- hsa-miR-32-5p
- hsa-miR-324-3p
- hsa-miR-324-5p
- hsa-miR-34a-5p
- hsa-miR-3658
- hsa-miR-3664-3p
- hsa-miR-378a-5p
- hsa-miR-383-3p
- hsa-miR-383-5p
- hsa-miR-3944-5p
- hsa-miR-4251
- hsa-miR-4271
- hsa-miR-4293
- hsa-miR-4324
- hsa-miR-4428
- hsa-miR-4433a-3p
- hsa-miR-4433b-3p
- hsa-miR-4476
- hsa-miR-4504
- hsa-miR-4533
- hsa-miR-4683
- hsa-miR-4725-3p
- hsa-miR-4747-5p
- hsa-miR-4779
- hsa-miR-4795-5p
- hsa-miR-5087
- hsa-miR-510-5p
- hsa-miR-5196-5p
- hsa-miR-541-3p
- hsa-miR-544b
- hsa-miR-548av-3p
- hsa-miR-548av-5p
- hsa-miR-548g-3p
- hsa-miR-548k
- hsa-miR-548n
- hsa-miR-574-5p
- hsa-miR-610
- hsa-miR-6124
- hsa-miR-615-3p
- hsa-miR-628-5p
- hsa-miR-648
- hsa-miR-651-3p
- hsa-miR-654-5p
- hsa-miR-665
- hsa-miR-6715a-3p
- hsa-miR-6719-3p
- hsa-miR-6721-5p
- hsa-miR-6770-5p
- hsa-miR-6780b-5p
- hsa-miR-6781-3p
- hsa-miR-6783-5p
- hsa-miR-6800-3p
- hsa-miR-6807-5p
- hsa-miR-6823-3p
- hsa-miR-6876-5p
- hsa-miR-6888-5p
- hsa-miR-6891-5p
- hsa-miR-7152-5p
- hsa-miR-744-5p
- hsa-miR-765
- hsa-miR-8054
- hsa-miR-8055
- hsa-miR-873-5p
- hsa-miR-875-3p
- hsa-miR-885-5p
- hsa-miR-92a-3p
- hsa-miR-92b-3p
